Organism: Homo sapiens
Source: ChEA3, ReMap ChIP-seq library
Content: genes near the strongest ChIP-seq peaks of the factor, merged over experiments

Putative targets (1454):
HOXB2, HOXB-AS1, HOXB-AS3, HOXB-AS2, HOXB1, MIR5188, UBC, MALAT1, LINC01011, NQO2, ID3, RNU6-927P, SERPINB6, SLC16A5, LINC00870, MIR10A, HOXB4, MIR223, LINC01344, HCG20, RNU6-560P, SP6, LINC02912, RNA5SP478, RNU6-152P,
RN7SL174P, PIM1, VEGFA, RN7SL353P, HSPG2, IER3, DDIT4-AS1, IER3-AS1, FLOT1, MAP1LC3B2, IGHV1OR21-1, LINC00963, DDIT4, HOXB5, RNU6-1138P, LINC01977, KRT15, RTN4, LPAR5, KRT19, MIR6510, FTH1, RNF157, CBX4, H2BC7,
H2AC7, H4C5, ZMYND8, CTDSP2, IRF2BP2, LINC01094, UBALD2, H3C4, STAT5A, ST8SIA6, HBG1, LINC00881, LITAF, MIR612, BCL3, C12orf57, RNU7-1, DRC7, PTMS, HOXB3, HOXB6, PTPN6, TNNI3, LINC00656, H4C4,
MIR6124, LINC00173, TNRC18, IZUMO1, ZBTB7B, BGLT3, LINC00877, RASIP1, ZNF385A, AGPAT1, RNF5, MLF2, TNFAIP3, GSE1, TNNT1, MIR6833, MIR1205, AGER, CA11, DNAAF3, MDS2, ADGRG3, HOXB8, LENEP, PBX2,
H2BC8, H2AC8, MIR4505, MIR23A, TRIB3, LINC01816, CYSTM1, MIR27A, TRERNA1, MIR24-2, ARMC7, SPATA46, DBP, LINC00243, KRT13, ACTB, TGM2, TNIK, PER1, FUT1, FGF21, SULT2B1, HMGN4, TNFSF9, S100A3,
NANOS3, S100A4, TNF, LTB, LOXL3, PLD1, SOCS3, TNFRSF8, H2BC6, LST1, BTN1A1, BEST1, RNU6-502P, ASIC4, NES, NCR3, PARD6B, MAMSTR, NAIF1, SLC25A25, LINC00885, ARL15, PTP4A2, S100A5, MIR6721,
PCED1B-AS1, LTBR, VAMP2, LTA, RN7SL466P, FLAD1, SERTAD1, IGF2R, GPR84, SMAD7, PRRC2A, SCRN2, ZNF175, NFE2, FOS, HES1, COPZ1, H4C8, AIF1, GPSM3, HSPA1B, DOK1, HCG11, PELATON, LINC01962,
LINC02029, STAT5B, SYT5, HOXB9, RNU6-970P, KCNN4, ACRBP, LINC01270, CXCL8, CALML5, CSRNP1, SNORA38, VSIG4, BTG2-DT, LAG3, BTG2, H3C6, PCBP1-AS1, RN7SL391P, TRIM7, MAPKAPK2, ARRB1, SCNN1A, RAB8B, TRIB1,
RN7SL692P, HSPA1A, LINC00880, CAVIN2, PFKFB2, RN7SL215P, ARMC5, HSPA1L, C1orf116, H2AX, DIPK1A, LINC02324, MYH9, HOXB-AS4, ZCCHC24, MIR4258, LINC01353, RHOBTB3, SLC25A37, TNFRSF1A, BHLHE40-AS1, PVR, MIR8085, SNORD118, CKS1B,
MIR6883, SHC1, IGSF23, XXYLT1-AS2, PTPN1, ATN1, GMPPA, S100A6, EGLN3-AS1, TGFB1I1, BHLHE40, TMEM273, C2CD2L, ANTXR2, H2BC5, TSPAN1, RN7SL36P, HMBS, CTSB, MLLT10, EPHA2, MIR4530, TMEM107, SMAD3, HPCAL1,
TMEM212, NTN5, EGFL8, MAPKAPK3, PLEKHG2, MIR4640, CMIP, CEACAM19, LUADT1, PTPRJ, COPS7A, PIEZO1, ZNF217, LINC01814, CAVIN1, TMSB4X, CISH, FXYD4, IGFBP4, IL10RA, HINT3, ZFP36, ITGA5, SKIDA1, GATA1,
NEAT1, DDR1, HBD, SCARB1, MIR6832, GFY, PTH2, DDR1-DT, UPK2, LINC02038, PPP1R15A, CDC42BPA, BCL9L, C1orf226, H2BC12, SH2B3, H1-4, CXXC5-AS1, FCRLB, H2AC12, HDAC7, MIR3143, RN7SL862P, SNHG32, KLF9,
MIR145, LINC01132, HOXC8, CALML3, HEXIM2, DLGAP1-AS2, H4C9, HOXC-AS1, SOCS2-AS1, MIR196A1, HOXC-AS2, NSMAF, SNORD48, LINC01033, HOXC9, MIR143, CHD4, TXNIP, STXBP5, RNASE11, LSM2, ITPR1, KRT18, MIR3189, DUSP12,
LINC03040, RN7SKP249, CRABP2, LINC02577, STXBP5-AS1, HNRNPF, LRRC25, ADAMTS14, PLEKHA4, LINC02354, MIR196A2, ITPR1-DT, RPL18, GPX6, CPEB4, CXXC5, LINC00184, SPHK2, CEBPE, CALML3-AS1, MFRP, NOS3, TUBB, DEFB115, HOXC6,
MLXIP, BATF3, HOXB7, MICAL2, RN7SL649P, RNA5SP236, LINC01451, HEXIM1, JARID2-AS1, KRT8, RNU6-777P, COXFA4L2, DPAGT1, CORO1C, C1QTNF5, HOXC4, ELF4, TRAPPC3, MAP7D1, SOCS2, GPX5, SERTAD3, SNORD52, HNRNPA1, OR6S1,
CBX5, JARID2, S100A2, FBXL14, KCNH2, EPB41, ATP6V1G2, HJV, MIR326, SHMT2, CXCL2, H1-3, LRRN2, FPR3, LINC01220, RNU6-993P, RNU6-950P, B4GALT1, SLC7A8, B4GALT1-AS1, RN7SL688P, SMUG1, DCUN1D3, LINC01503, ERI2,
SP7, ADAM19, RNU7-14P, MIR200CHG, RN7SKP241, RNU6-29P, LINC01641, TRIM41, SACK1E, FFAR2, MIR6822, BBC3, BBS12, CDC42EP4, MIR4638, SMG9, LYRM1, NFKBIL1, NRSN2-AS1, VASP, LINC02457, LINC01942, E2F2, ATP6V1G2-DDX39B, AMN1,
ALDOA, HOXC-AS3, NHSL3, MPP1, RASGRP2, MIR200C, LINC01629, MIR1207, SERPINE1, RHOC, PRKAR2B, BMF-AS1, CPED1, LINC01819, HOXC10, NR1D1, MDC1, PPT2-EGFL8, DYRK3, RNF26, RNU6-390P, H2BC10, GTF2H4, ABALON, VARS2,
FUT2, RNU7-107P, LRP1, KLF6, SIGLEC6, ASH2L, PPT2, MIR141, DLG5-AS1, PRX, ZFP36L1, LINC01154, MACC1, RNU4ATAC15P, PRRT1, DPM2, PMAIP1, MIR26A2, RNF212B, RN7SL363P, FOXJ2, LINC00607, NRSN2, MGAT3, MLLT6,
SNORD3J, MIR4672, DNAJC6, DLG5, GDF15, GATA2, GATA2-AS1, LINC02028, RN7SL380P, LDLRAP1, H2AC11, S1PR1, CCDC9, GAB2, CCM2L, H3C8, MIR4492, STAT6, CBX8, TGFBR1, H2BC11, BMF, LINC02212, MBOAT1, CEACAM16,
MIR4734, CYP3A43, CLIP2, PPP4C, LAMB3, RN7SL236P, SLC1A5, SLC43A3, ENG, AJUBA, GLI1, DRC10, TPCN1, SPACA4, CDK5RAP3, KLHL6-AS1, TULP2, HRC, LGI4, LMNA, LINC01354, SERPINH1, PRG2, PIP5KL1, FXYD7,
LINC01271, KSR1, EEIG1, LINC00887, PYGO2, RNA5SP481, RNU7-97P, RPS10P7, SCARNA2, MITF, AFF1, MIR4726, DDAH2, TCAP, APOM, SACK1A, MEX3A, CITED4, MYC, HES7, PXN, BAG6, AK1, DDX39B, RNU7-181P,
ABCC3, KRT36, DDX39B-AS1, RN7SKP186, ADGRG1, FXYD1, ALDH1A2, CREG1, HDAC5, DLGAP1-AS1, CSF1, H4C6, GDF11, BCL2L1, PRG3, H2BC13, MIR3128, LINC00534, CDH1, VCL, H2AC13, TRPM4, YWHAG, PNMT, MIR5194,
RNU7-40P, EZR, RN7SL744P, CD63, RNA5SP44, CLIC4, MIR6881, NXPH4, IL23A, HBB, ARID1A, CD4, WDR59, LINC02570, TUBG2, PAN2, LIPC-AS1, RAB11FIP1, RNU4-7P, OTUD5, H3C10, TSKU, EZR-AS1, NUCB1, ALOXE3,
SNORD84, G6PC3, RBCK1, B4GALT5, RNA5SP449, THTPA, YOD1, CLIC1, MIR148B, CASC11, ZFHX2, ST6GALNAC4, MIR195, MIR497, MIDN, MSH5, RN7SL636P, GABRE, MSH5-SAPCD1, NCOR2, RNU6-722P, SF3B4, NUDT4, MIR3198-2, MIR497HG,
INHBE, BACC1, GPR162, RNU6-1243P, CISD3, NAV2-AS3, RNU6-450P, MIR3190, LAPTM5, FSCN1, GADD45A, C6orf47-AS1, ST6GALNAC6, G0S2, CYRIB, LY6G6C, H2AC14, RNU6-487P, H2BC14, RNU1-88P, LINC00677, HSP90AB1, ATG9B, RNA5SP429, ZNF843,
ZNRF1, RNA5SP296, MIR21, LINC02213, RNASEK-C17orf49, TNFAIP2, SCGB1A1, ZP3, RNASEK, PFN1, FPR1, ALOX12-AS1, USP6NL, SLCO2B1, SLC29A1, P3H3, TLCD3B, RNU7-186P, BCL6B, RNA5SP75, ENO3, ETV4, BORCS6, RNU6-128P, RNU6-988P,
EGR1, PLAUR, MIR3137, MIR190B, MARS1, PAQR7, TRIM63, TMEM94, RREB1, TEC, RAPGEF3, RNA5SP440, SLC17A7, MIR4751, C6orf47, MIR4740, CAPN2, MYMX, VARS1, RN7SL126P, UBXN1, ANKRD33, SLC5A2, SCARNA12, RNU6-793P,
VAMP5, STAC3, NUP62, ATP2B4, ELF3-AS1, RNU1-7P, AVIL, RTN2, IL4I1, MBNL1-AS1, SEMA6B, INSRR, LINC02543, MPIG6B, SGMS1-AS1, RCSD1, FAM110D, SERP2, LBHD1, TXNDC2, SGMS1, SLC2A1, SOS1, CREB3L4, SLC2A1-DT,
RNA5SP443, ABCB8, STARD3, RN7SL346P, MIR6729, ATF5, MTMR11, PPP1R3B, MLLT11, EGFL7, CA14, SLC39A1, BIN2, TPM3, UNC5B-AS1, ELAPOR1, LINC01993, CFAP276, RN7SL471P, RN7SL356P, EML2, DYRK1A, NAB2, SLC38A2, MIR6887,
MIR181C, IKZF4, RNU6-471P, ST3GAL2, SHB, SNAI1, FURIN, RN7SL811P, RN7SL836P, ST3GAL5-AS1, LRP1-AS, LRRC46, VPS11, LY6G6D, EML2-AS1, BAHCC1, LSM12, MIR181D, LINC00974, RNU2-52P, ELF3, ST3GAL5, LY6G6E, CCDC88B, MRPL10,
CRADD, RNU6-194P, RNA5SP482, IFITM3, IL6ST, LINC01484, RN7SL546P, IER2, SSBP2, PEAR1, STX10, SNX33, PRR15L, RASGRP4, MIR7155, NEMP1, UQCC3, LEPROT, LEPR, BRF2, LINC00523, ARHGAP18, LY6G6F, IER5, TOP1,
PA2G4, MGAT3-AS1, MMD, NAV1, OR2AT4, LINC02323, TNIP1, FXYD3, RCOR1, IMP3, SPATA9, ACSL3, TSLIG3C, H4C7, SORBS1, RNU6-796P, ZMIZ1-AS1, MIR4316, RERE, ADGRF3, MIR330, MIR6737, CLCF1, CSNK2B, RNU6-339P,
IL27, H4C11, LINC01595, SNORD117, MIDEAS, MPDU1, CSRP1, ZMIZ1, ABHD16A, STAT2, RN7SL66P, ANXA9, RNU4-25P, KCNE4, PPM1J, ARFGEF2, DUSP5, SAMD14, MIR4470, SCYL1, PDLIM1, ACADVL, MIR422A, ACVRL1, ASPH,
F2RL1, C12orf76, PEAK3, EPAS1, BAHD1, BMP2K, IGKV2D-40, GPANK1, GMPR, SV2A, GPATCH4, ITGB3, LINC02913, HDAC6, RN7SL368P, MCAM, STAR, GIPR, LINC02539, ITPRIP, ZFYVE28, HOTAIR, RNVU1-32, LMBR1, PLTP,
SDC3, ASIC1, NEDD4L, ATP5F1D, LINC01485, C5AR2, SEMA4B, CADM4, PLAU, FXYD5, RNU2-15P, RN7SKP239, ING4, CFAP99, JTB, CIRBP, CHIT1, C1orf54, ZNF692, PBXIP1, SNUPN, HCK, AAAS, MIR4646, ENO2,
ABHD16B, LINC01348, NAXE, PGS1, YES1, TSPAN14, SLC48A1, TAGLN2, RNU6-781P, C20orf181, MIR4647, EPB41L1, MIR548A2, RIPOR3, CD68, PAPPA-AS1, SPN, H3C7, CELA1, MIR4472-2, DLG4, MIR1260B, MPZL1, CRB2, SOX15,
POLD4, CARMN, TMEM167B, BCAN, GRAP2, LINC02288, LINC01556, STON2, VAMP8, KLHL6, GGCX, RNA5SP341, SARS1, TEAD1, MYO1D, H2BC9, MYB, LINC01714, KCTD14, ACP5, FCRLA, RN7SKP259, WASL, PHB2, KRT2,
APH1A, EMG1, INAFM1, SLC6A19, HS1BP3-IT1, JSRP1, CUTA, MRTFA, P2RX7, SUOX, C1orf232, DNAJB8, PLP2, THRAP3, WNT3, RN7SL431P, MIR4309, RNU6-176P, WNT9B, OAZ1, PRICKLE3, PDIK1L, C1orf56, BMI1, MIR3922,
ITPR3, PRSS16, PYGM, TBX6, LINC02139, SYNGAP1, ID1, HOXC11, RARG, PLEKHH3, SNORA67, FKBP5, RNU6-317P, THUMPD3-AS1, LINC00336, SLC30A1, RNY1P6, RAB8A, CRTC2, MIR126, DENND4A, MIR4425, AADACL4, RNU6-921P, FCMR,
LY6G5B, C3orf18, SETD5, RN7SL284P, APOF, RTN4RL2, HCG15, LINC01754, RNF24, ZNF629, H1-2, SBK3, APEX2, LRRN4CL, SNORD96A, SESN2, NYNRIN, SLC35B2, IL1R1, TECR, GARIN5A, PTGFRN, RASA3, WDFY2, ZNF593,
KLHDC10, RN7SL418P, HPN-AS1, COMMD3-BMI1, RNF43, RNA5SP240, FALEC, SNORD10, EMC10, TENT5C, MIR6740, LINGO3, GSK3A, COMMD3, SMOX, KLK14, CERS2, RN7SL413P, FBXL18, RDH5, RNU6-608P, MIR3193, AP1G2, PRKCB, MIR620,
NAPSA, PLEKHF1, TM6SF1, H4C12, RNU6-522P, MIR152, LINC02489, RNU6-454P, AUNIP, PIANP, KLF16, FKBPL, IGFN1, IL6, WBP1L, RPL41, LTBP4, PHF1, AUP1, IKBKE-AS1, PIP4K2A, XIRP1, PIK3C2B, PPM1N, MIR4494,
DYNLT4, CDC42SE1, TPD52L2, CREB3L1, TK2, CKLF, LASP1, CKLF-CMTM1, CBARP, SPAG7, TUBB2B, PSMG4, LINC01267, STX1B, SNORD95, PRTFDC1, MIR642A, ZC3H10, ESYT1, GABPB2, ADAMTSL4, COPZ2, LINC02868, SBK2, BTBD19,
SLC30A2, MIIP, SLC25A11, RPS14, TMPRSS13, TNFAIP8, C10orf55, PSAP, PLLP, MAML2, CUX1, PIGR, PLK3, RHOG, ABHD2, ZDHHC7, RAB31, TLE6, RN7SL131P, LINC01273, RN7SL619P, ACTN4, SNORA57, ZNF579, RNF167,
MRPS18A, MYO1F, SH3BP5, MIR320B1, RN7SKP155, CD55, CHST11, CSKMT, HTRA2, SNORA48, SRXN1, C19orf33, SMIM29, PPFIA3, GDPD5, ELOVL5, ICAM5, GNB3, VPS25, HEMK1, GADD45B, SSBP4, C11orf98, ICAM4, SPACDR,
MBNL1, MTHFD2L, MIR5684, PORCN, RYR1, MIR3649, KCNN3, LINC02086, RN7SL491P, LINC01992, ELOVL1, C19orf73, RNU6-1093P, ATF6B, STRIP2, MIR324, IER5L, IL17B, PFKFB1, MIR101-2, RNU6-23P, MIR6734, WNT10B, MIR29B2CHG, FGD6,
PLEKHO1, ARHGAP26-IT1, MAP4K3, DNAJB8-AS1, MYB-AS1, PEX11G, RNA5SP200, ZNF48, IRAG1, P2RX4, THRSP, MIR3925, UNC5B, IRF1, VEZT, ODF1, RALY-AS1, RNU6-940P, PRDX5, TRMT112, RMI2, TBC1D2, MAPRE3, KLK13, METTL25B,
TMEM138, NAV2-AS2, SPINT1-AS1, RNA5SP120, GSDMA, LURAP1, CCDC26, LETM2, LIF-AS1, CFAP45, MIR6855, GLOD5, MIR639, SPINT1, HOXC5, MIR4259, RALY, ZNF395, TMCC2, ISG20L2, LMTK3, LY6G5C, SEPTIN1, HAPLN2, CYB561A3,
EIF4A1, DNAJB1, HBS1L, GSN-AS1, TSC22D4, INMT-MINDY4, ROR2, HDGF, MIR4420, MBNL2, ZMYM4, RNA5SP216, PLCD3, ZNF627, SPOCD1, H3C3, C14orf93, OR2V2, CUL1, PTPRS, LINC01800, HINFP, PRSS8, ELOF1, MIR6864,
DCST2, TNXB, ETV3, DCST1, PANDAR, FDPS, SLC4A1, EPCAM, JUNB, TMEM8B, HINT2, ARHGAP23, SAXO5, ECH1, SELENOM, MCCD1, RNA5SP124, SNORA56, RNF145, MIR6835, PCBP1, IFITM1, FAM20B, RASSF5, SHBG,
MIR7846, TNFRSF1B, YPEL3, MED29, MYL12B, MIR6865, WNT1, CLN3, IL2RA, PLEK2, C10orf105, RNU6-710P, EXOC3L4, SPAG8, LINC01619, RN7SL709P, ZC3HAV1, PKLR, WNK4, PTK2B, FXR2, EHF, MIR4257, H2BC3, PAF1,
RN7SL197P, SLC6A9, CYB561, CDC20, RTP3, MB, GASAL1, RXRB, SLC39A7, LIF, CDC14A, SMIM9, CEBPB, TRIM35, ASIC3, MEIOSIN, RN7SL390P, RNY4P10, LINC01298, RUSC1, LUZP6, MIR4286, SACK1F, NEURL2, INPP5J,
ERF, CEBPB-AS1, NSD3, NDRG2, LRRC3C, COL8A2, MIR615, GP6, COL1A1, CDKN1A, ARHGEF40, SLC45A3, PPP1R35, GAPLINC, KIAA0232, MDC1-AS1, ACBD4, ACTL9, CGN, RNU6-850P, MIR3679, ZNF358, TILAM, FBXO46, RNY3P11,
ZNF384, ARHGAP21, KCNC3, MXRA7, ADGRA2, RAB13, ESYT2, TAFA3, FAM110A, RPS6KA4, SDC4, KIAA0513, CBLC, EXTL1, DKC1, ZNF280D, TMEM253, IMPDH1, SIAH2-AS1, CRYBB1, ZNF524, RNU6-1283P, CIRBP-AS1, LYVE1, PPP2R2D,
MAGIX, C5AR1, NRXN2, TLCD4-RWDD3, CDKN2C, CDT1, LINC01585, GLUL, CTSA, C20orf203, EED, NEK7, NTRK1, USP21, RN7SL332P, TLCD4, ABHD17A, FEV, P2RX1, HSD11B1, SOCS1, AHSG, CTSL, NR6A1, ALDH16A1,
KCTD20, BCDIN3D-AS1, NCKAP5L, PXT1, ADRB3, TTC24, MIR1915HG, APOBR, RAMP2-AS1, PMVK, DDB1, SLC26A4-AS1, COL11A2, SP2, TMEM91, OPA3, GPR4, HSD17B8, ARMC12, GPR20, MAP3K14, AOC3, LINC02568, KCND1, ICAM1,
SLC16A13, GLRX2, H2BC15, BTG1, TMEM9, RNU4ATAC14P, FAF1, ITGAM, SLC26A4, FAM89A, PIH1D1, H2AC4, IGFBP6, FIZ1, RN7SL803P, SACK1A-AS1, SIAH2, SRRD, HPS4, MIR5004, IGF2BP1, RALB, MIR664B, JUN-DT, MIR7975,
SNORA36A, PDZD7, SFXN3, CLDN4

Transcription factor: IKZF1 (IKAROS family zinc finger 1)
